Organism: Homo sapiens
Source: Orphanet rare diseases and associated genes

Associated genes (2):
- MEN1 (menin 1): major susceptibility factor, PMID:26307114
- YY1 (YY1 transcription factor): disease-causing somatic mutation(s), PMID:24326773

Disease: Insulinoma
A form of functioning pancreatic neuroendocrine tumor characterized most commonly by a solitary, small pancreatic lesion that causes hyperinsulinemic hypoglycemia.
Identifier: ORPHA:97279
Parent terms: is a Functioning neuroendocrine tumor of pancreas; is a Pediatric cancer of pancreas; is a Pediatric neuroendocrine cancer
